Pathway: diclofenac pharmacodynamics pathway
Species: Rattus norvegicus
Database: Rat Genome Database Pathway Ontology annotations
Description: The pathway of diclofenac-target interaction and of the biochemical or physiological responses to drug. The drug is used for the treatment of various joint diseases and in pain management. Genetic variations can cause differences in the response of the organism to the drug.
Identifier: PW:0002087
Parent terms: is a diclofenac drug pathway
Evidence codes: ISO sequence orthology

Genes annotated directly: ISO from SMPDB (27):
- Akr1c3 (aldo-keto reductase family 1, member C3)
- Alox12 (arachidonate 12-lipoxygenase, 12S type)
- Alox12b (arachidonate 12-lipoxygenase, 12R type)
- Alox15 (arachidonate 15-lipoxygenase)
- Alox15b (arachidonate 15-lipoxygenase, type B)
- Alox5 (arachidonate 5-lipoxygenase)
- Cbr1 (carbonyl reductase 1)
- Cyp2b3 (cytochrome P450, family 2, subfamily b, polypeptide 3)
- Cyp2c79 (cytochrome P450, family 2, subfamily c, polypeptide 79)
- Cyp2e1 (cytochrome P450, family 2, subfamily e, polypeptide 1)
- Cyp2j4 (cytochrome P450, family 2, subfamily j, polypeptide 4)
- Cyp2u1 (cytochrome P450, family 2, subfamily u, polypeptide 1)
- Cyp4f18 (cytochrome P450, family 4, subfamily f, polypeptide 18)
- Cyp4f6 (cytochrome P450, family 4, subfamily f, polypeptide 6)
- Ephx2 (epoxide hydrolase 2)
- Ggt1 (gamma-glutamyltransferase 1)
- Gpx1 (glutathione peroxidase 1)
- Lta4h (leukotriene A4 hydrolase)
- Ltc4s (leukotriene C4 synthase)
- Pla2g4b (phospholipase A2 group IVB)
- Prxl2b (peroxiredoxin like 2B)
- Ptgds (prostaglandin D2 synthase)
- Ptges (prostaglandin E synthase)
- Ptgis (prostaglandin I2 synthase)
- Ptgs1 (prostaglandin-endoperoxide synthase 1)
- Ptgs2 (prostaglandin-endoperoxide synthase 2)
- Tbxas1 (thromboxane A synthase 1)
